Organism: Sus scrofa
Source: Gene Ontology annotations
Aspect: molecular function
Evidence codes: IBA biological aspect of ancestor; IEA electronic annotation

Genes annotated directly (1):
- XDH: enables, IEA; IBA

GO term: xanthine dehydrogenase activity
Catalysis of the reaction: xanthine + NAD+ + H2O = urate + NADH + H+.
Identifier: GO:0004854
Parent terms: is a oxidoreductase activity, acting on CH or CH2 groups, NAD or NADP as acceptor
